# cobalamin binding

Organism: Drosophila melanogaster
Source: Gene Ontology annotations
Aspect: molecular function
Evidence codes: IBA biological aspect of ancestor; IEA electronic annotation

Binding to cobalamin (vitamin B12), a water-soluble vitamin characterized by possession of a corrin nucleus containing a cobalt atom.

Genes annotated directly (1):
- CG3556 (uncharacterized protein): enables, IEA; IBA

Identifier: GO:0031419
Synonyms: vitamin B12 binding
Parent terms: is a vitamin binding; is a tetrapyrrole binding; is a heterocyclic compound binding
